integrin alpha11-beta1 complex (GO:0034681)
Rattus norvegicus, miEAA, GO Annotations indirect mature

microRNAs (2):
rno-miR-124-3p, rno-miR-29b-3p
